Organism: Homo sapiens
Source: Human Phenotype Ontology gene annotations

Genes with this phenotype in their diseases (1):
- SH3TC2 (SH3 domain and tetratricopeptide repeats 2): Charcot-Marie-Tooth disease type 4C (OMIM:601596, 1/18)

Phenotype: Greater auricular nerve thickening
Increase in thickness of the great auricular nerve, a cutaneous nerve of the head. It originates from the cervical plexus, with branches of spinal nerves C2 and C3. Thickening may lead to the nerve being palpable or even visible in this region.
Identifier: HP:0034347
Synonyms: Palpable great auricular nerve
Parent terms: is a Abnormal great auricular nerve morphology
